Gene list: GOBP_TELOMERE_LOCALIZATION
Species: Mus musculus
Database: MSigDB 2026.2.Mm, GO biological process
Description: telomere localization
Exact source: GO:0034397

Members (17):
- Atm (ataxia telangiectasia mutated)
- Mlh1 (mutL homolog 1)
- Terb1 (telomere repeat binding bouquet formation protein 1)
- Spo11 (SPO11 initiator of meiotic double stranded breaks)
- Ube2b (ubiquitin-conjugating enzyme E2B)
- Kash5 (KASH domain containing 5)
- Terf1 (telomeric repeat binding factor 1)
- Majin (membrane anchored junction protein)
- Mei1 (meiotic double-stranded break formation protein 1)
- Cep63 (centrosomal protein 63)
- Rad21l (RAD21-like (S. pombe))
- Nup160 (nucleoporin 160)
- Spdya (speedy/RINGO cell cycle regulator family, member A)
- Terb2 (telomere repeat binding bouquet formation protein 2)
- Sun1 (Sad1 and UNC84 domain containing 1)
- Fbxo47 (F-box protein 47)
- Nup98 (nucleoporin 98)
